Structure: nasal cavity respiratory epithelium
Species: Mus musculus
Database: Alliance of Genome Resources curated wild-type expression
Identifier: EMAPA:17607
Parent terms: part of nasal cavity epithelium; part of nasal cavity mucosa
Aspect: anatomical structure

Genes expressed here (281):
- 1700012B09Rik: (TS26, RNA in situ) PMID:27914912
- 1700024G13Rik: (TS26, RNA in situ) PMID:27914912
- 1700025G04Rik: (TS23, RNA in situ) PMID:21267068
- Abhd14b: (TS23, RNA in situ) PMID:21267068
- Abhd2: (TS23, RNA in situ) PMID:21267068
- Acadl: (TS23, RNA in situ) PMID:21267068
- Ace2: (TS23, RNA in situ) PMID:21267068; (TS28, immunohistochemistry) PMID:32379417
- Acsl5: (TS23, RNA in situ) PMID:21267068
- Adam28 (a disintegrin and metallopeptidase domain 28): (TS23, RNA in situ) PMID:21267068
- Adi1: (TS23, RNA in situ) PMID:21267068
- Agpat5: (TS23, RNA in situ) PMID:21267068
- Ak7 (adenylate kinase 7): (TS26, RNA in situ) PMID:27914912
- Akr1c6: (TS23, RNA in situ) PMID:21267068
- Aldh1a1: (TS22, RNA in situ) PMID:11744377
- Ankrd6 (ankyrin repeat domain 6): (TS23, RNA in situ) PMID:21267068
- Ano1 (anoctamin 1, calcium activated chloride channel): (TS26, RNA in situ) PMID:19059364
- Ano6: (TS26, RNA in situ) PMID:19059364
- Anxa8: (TS23, RNA in situ) PMID:21267068
- Ap1m2: (TS23, RNA in situ) PMID:21267068
- Apex1: (TS23, RNA in situ) PMID:21267068
- Aplp1: (TS23, RNA in situ) PMID:21267068
- Arhgef19: (TS23, RNA in situ) PMID:21267068
- Arl8b: (TS23, RNA in situ) PMID:21267068
- Arrdc1: (TS23, RNA in situ) PMID:21267068
- Atl2: (TS23, RNA in situ) PMID:21267068
- Atp1b1: (TS23, RNA in situ) PMID:21267068
- Atp6v0a4: (TS23, RNA in situ) PMID:21267068
- Atp6v1b1: (TS23, RNA in situ) PMID:21267068
- AU040320: (TS23, RNA in situ) PMID:21267068
- Bbs9: (TS23, RNA in situ) PMID:21267068
- BC027582: (TS23, RNA in situ) PMID:21267068
- Bglap3: (TS23, RNA in situ) PMID:21267068
- Bltp2: (TS23, RNA in situ) PMID:21267068
- Btg4: (TS24, RNA in situ) PMID:10995567
- C1qtnf3: (TS26, RNA in situ) PMID:27914912
- Capsl: (TS23, RNA in situ) PMID:21267068
- Card14: (TS23, RNA in situ) PMID:21267068
- Casp6: (TS23, RNA in situ) PMID:21267068
- Cblc: (TS23, RNA in situ) PMID:21267068
- Cbr2: (TS23, RNA in situ) PMID:21267068
- Cdca7l: (TS23, RNA in situ) PMID:21267068
- Cdcp1 (CUB domain containing protein 1): (TS23, RNA in situ) PMID:21267068
- Cdk5rap1: (TS23, RNA in situ) PMID:21267068
- Cdkn1a: (TS23, RNA in situ) PMID:7863329
- Cers4: (TS23, RNA in situ) PMID:21267068
- Ces1d: (TS23, RNA in situ) PMID:21267068
- Cetn3: (TS23, RNA in situ) PMID:21267068
- Cfap144: (TS26, RNA in situ) PMID:27914912
- Cfap161 (cilia and flagella associated protein 161): (TS24, RNA in situ) PMID:34172766; (TS25, immunohistochemistry) PMID:34172766; 2 more
- Cfap206: (TS28, immunohistochemistry) PMID:32376681
- Cfap251 (cilia and flagella associated protein 251): (TS28, RNA in situ) PMID:15226823
- Cfap52: (TS26, RNA in situ) PMID:27914912
- Cfap57: (TS25, RNA in situ) PMID:21574244; (TS23, RNA in situ) PMID:21574244
- Cfap69: (TS23, RNA in situ) PMID:21267068
- Cmtm8: (TS23, RNA in situ) PMID:21267068
- Col17a1: (TS23, RNA in situ) PMID:21267068
- Col18a1: (TS23, RNA in situ) PMID:21267068
- Cox19: (TS23, RNA in situ) PMID:21267068
- Coxfa4: (TS23, RNA in situ) PMID:21267068
- Crabp2: (TS22, RNA in situ) PMID:1333403; (TS21, RNA in situ) PMID:1333403
- Creg2: (TS26, RNA in situ) PMID:27914912
- Cryl1: (TS23, RNA in situ) PMID:21267068
- Ctse: (TS23, RNA in situ) PMID:21267068
- Cx3cl1 (C-X3-C motif chemokine ligand 1): (TS23, RNA in situ) PMID:21267068
- Dbr1: (TS23, RNA in situ) PMID:21267068
- Dcaf17: (TS23, RNA in situ) PMID:21267068
- Dcaf4 (DDB1 and CUL4 associated factor 4): (TS23, RNA in situ) PMID:21267068
- Dctd: (TS23, RNA in situ) PMID:21267068
- Dgat2: (TS23, RNA in situ) PMID:21267068
- Dgka: (TS23, RNA in situ) PMID:21267068
- Dhcr24: (TS23, RNA in situ) PMID:21267068
- Dlk2: (TS23, RNA in situ) PMID:21267068
- Dnaaf1: (TS24, RNA in situ) PMID:19944400
- Dnai3: (TS26, RNA in situ) PMID:27914912
- Drc1: (TS26, RNA in situ) PMID:27914912
- Drc3 (dynein regulatory complex subunit 3): (TS26, RNA in situ) PMID:27914912
- Drc4: (TS23, RNA in situ) PMID:21267068
- Dsc2 (desmocollin 2): (TS23, RNA in situ) PMID:21267068
- Dstn: (TS23, RNA in situ) PMID:21267068
- Dtx2: (TS23, RNA in situ) PMID:21267068
- Dyrk3: (TS23, RNA in situ) PMID:21267068
- Eif4enif1 (eukaryotic translation initiation factor 4E nuclear import factor 1): (TS26, RNA in situ) PMID:27914912
- Elavl2: (TS23, RNA in situ) PMID:21267068
- Elmo3: (TS23, RNA in situ) PMID:21267068
- Eloc: (TS23, RNA in situ) PMID:21267068
- Ephx1 (epoxide hydrolase 1, microsomal): (TS23, RNA in situ) PMID:21267068
- Eppk1: (TS23, RNA in situ) PMID:21267068
- Eps8l2: (TS23, RNA in situ) PMID:21267068
- Erbb3: (TS26, RNA in situ) PMID:9342050; (TS23, RNA in situ) PMID:9342050
- F11r: (TS23, RNA in situ) PMID:21267068
- Fam110d: (TS23, RNA in situ) PMID:21267068
- Fam167a: (TS23, RNA in situ) PMID:21267068
- Fastkd5: (TS23, RNA in situ) PMID:21267068
- Fiz1 (Flt3 interacting zinc finger protein 1): (TS23, RNA in situ) PMID:21267068
- Flot1: (TS23, RNA in situ) PMID:21267068
- Fmo2: (TS23, RNA in situ) PMID:21267068
- Foxa1: (TS28, immunohistochemistry) PMID:15567715
- Foxj1 (forkhead box J1): (TS26, RNA in situ) PMID:27914912; (TS26, immunohistochemistry) PMID:17383628
- Frk: (TS23, RNA in situ) PMID:21267068
- Fv1: (TS23, RNA in situ) PMID:21267068
- Fxyd3 (FXYD domain-containing ion transport regulator 3): (TS23, RNA in situ) PMID:21267068
- Gbp10: (TS23, RNA in situ) PMID:21267068
- Gbp6: (TS23, RNA in situ) PMID:21267068
- Gde1: (TS23, RNA in situ) PMID:21267068
- Ggt7: (TS23, RNA in situ) PMID:21267068
- Gpx7: (TS23, RNA in situ) PMID:21267068
- Grhl2: (TS23, RNA in situ) PMID:21267068
- Gsta4: (TS23, RNA in situ) PMID:21267068
- Hdc: (TS26, RNA in situ) PMID:27914912
- Hes3: (TS20, RNA in situ) PMID:9152013
- Hes6: (TS23, RNA in situ) PMID:21267068
- Hey1: (TS23, RNA in situ) PMID:21267068
- Hhip: (TS23, RNA in situ) PMID:21267068
- Hmga1: (TS23, RNA in situ) PMID:21267068
- Hmga1b: (TS23, RNA in situ) PMID:21267068
- Hmox2: (TS23, RNA in situ) PMID:21267068
- Homer1: (TS27, immunohistochemistry) PMID:32070057
- Homer2: (TS27, immunohistochemistry) PMID:32070057
- Homer3: (TS27, immunohistochemistry) PMID:32070057
- Ifitm1: (TS23, RNA in situ) PMID:21267068
- Ifrd1: (TS20, RNA in situ) PMID:9722946
- Igsf9 (immunoglobulin superfamily, member 9): (TS23, RNA in situ) PMID:21267068
- Inhba: (TS23, RNA in situ) PMID:21267068
- Iqcg (IQ motif containing G): (TS26, RNA in situ) PMID:27914912
- Irx3: (TS22, RNA in situ) PMID:10704856
- Kbtbd11: (TS26, RNA in situ) PMID:27914912
- Kif26a: (TS27, RNA in situ) PMID:41360914; (TS28, RNA in situ) PMID:41360914
- Kif2c: (TS23, RNA in situ) PMID:21267068
- Klf7: (TS23, RNA in situ) PMID:21267068
- Kpna1: (TS23, RNA in situ) PMID:21267068
- Krt14: (TS23, RNA in situ) PMID:21267068
- Krt23: (TS23, RNA in situ) PMID:21267068
- Krt4: (TS23, RNA in situ) PMID:21267068
- Krt5: (TS23, RNA in situ) PMID:21267068
- Krt8 (keratin 8): (TS26, immunohistochemistry) PMID:17383628
- L1cam: (TS23, RNA in situ) PMID:21267068
- Ldlrap1: (TS23, RNA in situ) PMID:21267068
- Limk2: (TS23, RNA in situ) PMID:21267068
- Lipg (lipase G, endothelial type): (TS23, RNA in situ) PMID:21267068
- Llgl2: (TS23, RNA in situ) PMID:21267068
- Lratd1: (TS23, RNA in situ) PMID:21267068
- Lrrc23 (leucine rich repeat containing 23): (TS26, RNA in situ) PMID:27914912
- Lrrc51: (TS26, RNA in situ) PMID:27914912
- Lrrc8d: (TS23, RNA in situ) PMID:21267068
- Mageh1 (MAGE family member H1): (TS23, RNA in situ) PMID:21267068
- Mak (male germ cell-associated kinase): (TS27, RNA in situ) PMID:8359591
- Maob: (TS23, RNA in situ) PMID:21267068
- Mapk13 (mitogen-activated protein kinase 13): (TS23, RNA in situ) PMID:21267068
- Mapk15: (TS23, RNA in situ) PMID:21267068
- Mdk: (TS21, immunohistochemistry) PMID:7867507
- Mdm2: (TS22, immunohistochemistry) PMID:9651526
- Meis1: (TS23, RNA in situ) PMID:21267068
- Melk: (TS23, RNA in situ) PMID:21267068
- Mfsd2a: (TS23, RNA in situ) PMID:21267068
- Mki67: (TS24, immunohistochemistry) PMID:17383628; (TS22, immunohistochemistry) PMID:10842061; 2 more
- Mlf1: (TS26, RNA in situ) PMID:27914912
- Mpp3 (membrane protein, palmitoylated 3 (MAGUK p55 subfamily member 3)): (TS23, RNA in situ) PMID:21267068
- Mrpl24 (mitochondrial ribosomal protein L24): (TS23, RNA in situ) PMID:21267068
- Mt1: (TS26, RNA in situ) PMID:27914912
- Mt2: (TS26, RNA in situ) PMID:27914912
- Muc5ac: (TS26, immunohistochemistry) PMID:17383628
- Myt1: (TS23, RNA in situ) PMID:21267068
- Ndfip2: (TS23, RNA in situ) PMID:21267068
- Nectin4: (TS23, RNA in situ) PMID:21267068
- Nip7: (TS23, RNA in situ) PMID:21267068
- Nkd2: (TS23, RNA in situ) PMID:21267068
- Nme5: (TS26, RNA in situ) PMID:27914912
- Nme7: (TS23, RNA in situ) PMID:21267068
- Nrg1: (TS26, RNA in situ) PMID:9342050
- Nrxn1: (TS23, RNA in situ) PMID:21267068
- Odr4: (TS23, RNA in situ) PMID:21267068
- Orai2: (TS23, RNA in situ) PMID:21267068
- Orc5 (origin recognition complex, subunit 5): (TS23, RNA in situ) PMID:21267068
- Otx1: (TS23, RNA in situ) PMID:21267068
- Pacsin1: (TS23, RNA in situ) PMID:21267068
- Parp8: (TS23, RNA in situ) PMID:21267068
- Patz1: (TS20, RNA in situ) PMID:22886576
- Pcna: (TS28, immunohistochemistry) PMID:16288735; (TS26, immunohistochemistry) PMID:17383628; 1 more
- Pcolce2: (TS23, RNA in situ) PMID:21267068
- Pdgfc (platelet-derived growth factor, C polypeptide): (TS23, RNA in situ) PMID:21267068
- Perp: (TS23, RNA in situ) PMID:21267068
- Pgap2: (TS23, RNA in situ) PMID:21267068
- Phf6: (TS23, RNA in situ) PMID:21267068
- Pidd1: (TS23, RNA in situ) PMID:21267068
- Pithd1: (TS23, RNA in situ) PMID:21267068
- Pla2g7: (TS23, RNA in situ) PMID:21267068
- Plekha7: (TS23, RNA in situ) PMID:21267068
- Plet1: (TS26, RNA in situ) PMID:27914912
- Plxna1: (TS24, RNA in situ) PMID:11241833
- Plxna3: (TS24, RNA in situ) PMID:11241833
- Por: (TS21, RNA in situ) PMID:10633870; (TS24, RNA in situ) PMID:10633870
- Ppa1: (TS23, RNA in situ) PMID:21267068
- Ppil1: (TS23, RNA in situ) PMID:21267068
- Ppme1: (TS23, RNA in situ) PMID:21267068
- Prph: (TS22, immunohistochemistry) PMID:10842061
- Prss8: (TS23, RNA in situ) PMID:21267068
- Psmd12: (TS23, RNA in situ) PMID:21267068
- Psme3ip1: (TS23, RNA in situ) PMID:21267068
- Ptch2: (TS22, RNA in situ) PMID:9858693
- Ptn: (TS21, immunohistochemistry) PMID:7867507
- Pwwp3a: (TS23, RNA in situ) PMID:21267068
- Rab25 (RAB25, member RAS oncogene family): (TS23, RNA in situ) PMID:21267068
- Rab6b (RAB6B, member RAS oncogene family): (TS23, RNA in situ) PMID:21267068
- Rara (retinoic acid receptor, alpha): (TS23, RNA in situ) PMID:9240560
- Rassf4: (TS23, RNA in situ) PMID:21267068
- Rassf9 (Ras association (RalGDS/AF-6) domain family (N-terminal) member 9): (TS23, RNA in situ) PMID:21267068
- Rbm47: (TS23, RNA in situ) PMID:21267068
- Reg3g (regenerating islet-derived 3 gamma): (TS28, immunohistochemistry) PMID:21681751
- Rgs11: (TS23, RNA in situ) PMID:21267068
- Rhov: (TS23, RNA in situ) PMID:21267068
- Ripk4: (TS23, RNA in situ) PMID:21267068
- Rnf8: (TS23, RNA in situ) PMID:21267068
- Rsph14: (TS26, RNA in situ) PMID:27914912
- Rsph4a: (TS26, RNA in situ) PMID:27914912
- Runx1: (TS23, immunohistochemistry) PMID:11731260
- S100a14 (S100 calcium binding protein A14): (TS23, RNA in situ) PMID:21267068
- Saxo2: (TS26, RNA in situ) PMID:27914912
- Sdcbp: (TS23, RNA in situ) PMID:21267068
- Sec11a: (TS23, RNA in situ) PMID:21267068
- Sema3e (sema domain, immunoglobulin domain (Ig), short basic domain, secreted, (semaphorin) 3E): (TS23, RNA in situ) PMID:21267068
- Serpinb11: (TS23, RNA in situ) PMID:21267068
- Shh: (TS22, RNA in situ) PMID:9858693
- Sik1: (TS23, RNA in situ) PMID:21267068
- Six1: (TS22, RNA in situ) PMID:17880938
- Slc17a9: (TS23, RNA in situ) PMID:21267068
- Slc35f2: (TS23, RNA in situ) PMID:21267068
- Slc8a1: (TS23, RNA in situ) PMID:21267068
- Smyd2: (TS23, RNA in situ) PMID:21267068
- Snrpn (small nuclear ribonucleoprotein N): (TS23, RNA in situ) PMID:21267068
- Sntn: (TS26, RNA in situ) PMID:27914912
- Snurf: (TS23, RNA in situ) PMID:21267068
- Sod1: (TS26, RNA in situ) PMID:17786570; (TS25, RNA in situ) PMID:17786570
- Sorbs1: (TS23, RNA in situ) PMID:21267068
- Spaca9: (TS26, RNA in situ) PMID:27914912
- Spag17: (TS26, RNA in situ) PMID:27914912
- Spice1: (TS23, RNA in situ) PMID:21267068
- Spint2: (TS23, RNA in situ) PMID:21267068
- Sptlc3: (TS23, RNA in situ) PMID:21267068
- Stk38: (TS23, RNA in situ) PMID:21267068
- Stra6: (TS24, RNA in situ) PMID:9203140
- Stxbp2: (TS23, RNA in situ) PMID:21267068
- Sult2b1: (TS23, RNA in situ) PMID:21267068
- Taco1: (TS23, RNA in situ) PMID:21267068
- Tcaf2: (TS23, RNA in situ) PMID:21267068
- Tead1: (TS24, RNA in situ) PMID:8702974
- Tfap2a: (TS20, RNA in situ) PMID:10842061; (TS20, immunohistochemistry) PMID:10842061; 2 more
- Tfap2b: (TS23, RNA in situ) PMID:29122676
- Tff3: (TS22, immunohistochemistry) PMID:28485250; (TS26, immunohistochemistry) PMID:28485250; 3 more
- Tfip11: (TS23, RNA in situ) PMID:21267068
- Timm8b: (TS23, RNA in situ) PMID:21267068
- Tmem107: (TS23, RNA in situ) PMID:21267068
- Tmem212: (TS26, RNA in situ) PMID:27914912
- Tmem33: (TS23, RNA in situ) PMID:21267068
- Tmem50b: (TS23, RNA in situ) PMID:21267068
- Tmem70: (TS23, RNA in situ) PMID:21267068
- Tonsl: (TS23, RNA in situ) PMID:21267068
- Tpgs2: (TS23, RNA in situ) PMID:21267068
- Tppp: (TS23, RNA in situ) PMID:21267068
- Tppp3: (TS26, RNA in situ) PMID:27914912
- Trim62: (TS23, RNA in situ) PMID:21267068
- Trp63: (TS26, immunohistochemistry) PMID:17383628; (TS23, RNA in situ) PMID:21267068
- Trpv4: (TS28, immunohistochemistry) PMID:29124201; (TS27, immunohistochemistry) PMID:29124201
- U2af2: (TS23, RNA in situ) PMID:21267068
- Ubash3b: (TS23, RNA in situ) PMID:21267068
- Ube2e1: (TS23, RNA in situ) PMID:21267068
- Ube2t: (TS23, RNA in situ) PMID:21267068
- Ugt1a6b: (TS23, RNA in situ) PMID:21267068
- Unc5d: (TS23, RNA in situ) PMID:21267068
- Usp15: (TS23, RNA in situ) PMID:21267068
- Usp25: (TS23, RNA in situ) PMID:21267068
- Vezt: (TS23, RNA in situ) PMID:21267068
- Vill: (TS23, RNA in situ) PMID:21267068
- Wnt6: (TS23, RNA in situ) PMID:21267068
- Wnt7b: (TS23, RNA in situ) PMID:21267068
- Xbp1: (TS22, RNA in situ) PMID:7693055; (TS24, RNA in situ) PMID:7693055
- Zbtb7b: (TS23, RNA in situ) PMID:21267068
- Zfp474: (TS26, RNA in situ) PMID:27914912
- Zfp7: (TS23, RNA in situ) PMID:21267068
- Zfp750: (TS23, RNA in situ) PMID:21267068
- Zmiz2: (TS23, RNA in situ) PMID:21267068
- Zmynd10: (TS26, RNA in situ) PMID:27914912
